SP3 (Sp3 transcription factor) (part 1 of 4)
Homo sapiens, UniBind robust binding sites

Method: ChIP-seq peaks with a well-placed motif match, within 1000 bases of a transcription start site; from most of the collection's experiments

Genes with a site, most supported first (11348):
LINC01409 ENSG00000291215 ENSG00000225880 LINC01128 ENSG00000230021 SAMD11 NOC2L PLEKHN1 ISG15 HES4 AGRN LOC100288175 C1orf159 SDF4 B3GALT6 UBE2J2 ACAP3 PUSL1 INTS11 CPTP DVL1 CCNL2 MRPL20-AS1 VWA1 LINC01770
ATAD3B ATAD3A MIB2 AL691432.2 SLC35E2B CDK11A ENSG00000227775 ENSG00000290854 NADK GNB1 GNB1-DT TMEM52 PRKCZ PRKCZ-DT FAAP20 MORN1 RER1 PEX10 PLCH2 PANK4 PRXL2B ENSG00000289610 MEGF6 TPRG1L AL513320.1
TP73 GFOD3P SMIM1 LINC01134 KCNAB2 NPHP4 RPL22 RNF207 ENSG00000226944 ICMT ICMT-DT GPR153 ACOT7 AL031848.2 HES2 PLEKHG5 NOL9 TAS1R1 ZBTB48 KLHL21 PHF13 THAP3 CAMTA1 ENSG00000237436 VAMP3
PER3 ERRFI1 ENSG00000238290 RERE ENO1 ENO1-AS1 GPR157 H6PD SPSB1 LINC02606 SLC25A33 TMEM201 PIK3CD PIK3CD-AS2 CTNNBIP1 LZIC NMNAT1 AL357140.2 RBP7 UBE4B KIF1B PGD CENPS CENPS-CORT AL139424.1
CASZ1 EXOSC10 ENSG00000230337 MTOR UBIAD1 DISP3 MAD2L2 AGTRAP CLCN6 MTHFR KIAA2013 PLOD1 MFN2 AL096840.2 MIIP VPS13D DHRS3 ENSG00000288927 PRDM2 KAZN TMEM51 TMEM51-AS1 FHAD1 EFHD2 LOC124903852
CASP9 DDI2 FBLIM1 ZBTB17 EPHA2 ENSG00000291077 CPLANE2 SZRD1 NECAP2 RNU1-1 AL137802.2 ENSG00000285853 LINC03126 CROCC ATP13A2 ENSG00000288636 SDHB PADI2 RCC2 ENSG00000290096 ARHGEF10L IGSF21 ENSG00000280222 ALDH4A1 IFFO2
UBR4 EMC1-AS1 SLC66A1 AKR7A2 ENSG00000158747 MICOS10 MICOS10-DT ENSG00000270136 CAMK2N1 PINK1 MIR6084 DDOST SH2D5 AL663074.1 HP1BP3 ECE1 USP48 LINC00339 LINC01635 ENSG00000289694 CDC42 ENSG00000285752 ZBTB40 KDM1A TEX46
LUZP1 HNRNPR ASAP3 ID3 RPL11 ELOA LYPLA2 GALE HMGCL PNRC2 IFNLR1 STPG1 RCAN3 SRRM1 CLIC4 RUNX3 SYF2 AL031432.4 RSRP1 AL031432.3 TMEM50A ENSG00000259984 MTFR1L AL020996.1 AUNIP
AL033528.2 PAQR7 STMN1 MIR3917 PAFAH2 CEP85 DHDDS HMGN2 ARID1A PIGV SFN GPATCH3 TENT5B WDTC1 ENSG00000224311 TMEM222 SYTL1 GPR3 WASF2 LOC105376892 FAM76A AL020997.5 STX12 AL020997.2 PPP1R8
ENSG00000286433 SMPDL3B XKR8 AL512288.1 PTAFR DNAJC8 AL353622.2 SESN2 PHACTR4 TRNAU1AP SNHG12 SNORA16A GMEB1 YTHDF2 EPB41 TMEM200B SRSF4 MECR MATN1-AS1 HCRTR1 PEF1 ENSG00000235790 AC114488.3 AL354919.2 SPOCD1
PTP4A2 LOC128031832 KHDRBS1 TMEM39B AL445248.1 TXLNA EIF3I TMEM234 ENSG00000290045 HDAC1 MARCKSL1 AL109945.1 BSDC1 ENSG00000254553 ZBTB8B ZBTB8A RBBP4 TSLIG1 SYNC NHSL3 S100PBP YARS1 RNF19B AK2 AZIN2
TRIM62 ZSCAN20 SMIM12 TMEM35B ENSG00000284773 ZMYM6 ZMYM1 ENSG00000271741 ZMYM4 PSMB2 C1orf216 CLSPN AGO4 AGO1 AGO3 AL139286.2 ADPRS TRAPPC3 MAP7D1 THRAP3 MNMIP1 EVA1B STK40 LSM10 MRPS15
AL596257.1 ZC3H12A LITATS1 CDCA8 EPHA10 MANEAL YRDC C1orf122 MTF1 INPP5B POU3F1 MIR3659HG RRAGC RRAGC-DT MYCBP ENSG00000273637 AKIRIN1 MACF1 PABPC4 NT5C1A HPCAL4 PPIE MYCL MFSD2A CAP1
ZMPSTE24 ENSG00000259943 SMAP2 ZFP69B ZFP69B-DT ZFP69 EXO5 ENSG00000238287 RIMS3 NFYC ENSG00000272145 KCNQ4 CITED4 CTPS1 ENSG00000204060 HIVEP3 ENSG00000287587 FOXJ3 ZMYND12 PPCS CCDC30 PPIH P3H1 C1orf50 ENSG00000283580
ERMAP SVBP ZNF691 ZNF691-DT ENSG00000288955 SLC2A1 SLC2A1-DT CFAP144 EBNA1BP2 CFAP57 MIR6733 AL139289.3 CDC20 CDC20-DT ELOVL1 ENSG00000288772 HYI HYI-AS1 PTPRF KDM4A ENSG00000284989 ARTN IPO13 ENSG00000288573 DPH2
ATP6V0B ENSG00000285649 B4GALT2 CCDC24 LOC107984948 TMEM53 ARMH1 KIF2C RPS8 SNORD46 AL592166.1 SNORD55 PLK3 PTCH2 ENSG00000226499 EIF2B3 UROD HECTD3 ZSWIM5 LINC01144 TOE1 MUTYH TESK2 ENSG00000288208 PRDX1
AKR1A1 NASP ENSG00000289407 GPBP1L1 TMEM69 POMGNT1 LURAP1 RAD54L NSUN4 FAAH DMBX1 MKNK1 MOB3C ATPAF1 EFCAB14 CYP4X1 STIL CMPK1 FOXD2 SPATA6 DMRTA2 AL049637.2 CDKN2C FAF1 RNF11
OSBPL9 NRDC RAB3B BTF3L4 CC2D1B ENSG00000224680 ORC1 PRPF38A TUT4 COA7 ZYG11B ZYG11A CPT2 CZIB CZIB-DT MAGOH MAGOH-DT NDC1 YIPF1 IFT25 LRRC42 TCEANC2 TMEM59 MIR4781 MRPL37
CYB5R5 TTC4 PARS2 DHCR24 ENSG00000233203 AC096536.2 USP24 OMA1 AL035411.3 MYSM1 JUN LOC101926907 ENSG00000290013 HOOK1 CYP2J2 C1orf87 PATJ ENSG00000271200 USP1 DOCK7 DOCK7-DT ATG4C LINC00466 FOXD3 FOXD3-AS1
PGM1 CACHD1 RAVER2 JAK1 AK4 LEPR LEPROT DNAI4 MIER1 ENSG00000289394 SLC35D1 IL12RB2 GADD45A GNG12 GNG12-AS1 SRSF11 AL353771.1 CTH LRRIQ3 FPGT FPGT-TNNI3K ACADM ENSG00000230863 PIGK ENSG00000289212
ZZZ3 USP33 MIGA1 RNA5SP21 FUBP1 PTGFR TTLL7 SPATA1 GNG5 ENSG00000289881 SSX2IP LPAR3 MCOLN3 SYDE2 C1orf52 BCL10 ENSG00000223653 AC092807.3 SH3GLB1 CLCA4-AS1 HS2ST1 SELENOF LMO4 PKN2 PKN2-AS1
KYAT3 RBMXL1 LRRC8B AL596214.1 LRRC8C LRRC8C-DT ENSG00000271949 LRRC8D ENSG00000272931 ZNF326 ENSG00000228175 BARHL2 ENSG00000225446 LINC02609 HFM1 CDC7 TGFBR3 BTBD8 RPAP2 GLMN GFI1 DIPK1A ENSG00000289544 MTF2 TMED5
CCDC18 BCAR3 MIR760 AL049796.1 DNTTIP2 GCLM ARHGAP29-AS1 ABCD3 AC118469.2 F3 ENSG00000288736 SLC44A3 SLC44A3-AS1 CNN3 ENSG00000235501 ALG14 TLCD4 TLCD4-RWDD3 RWDD3 RWDD3-DT PTBP2 DPYD SNX7 ENSG00000280040 AGL
SLC71A1 ENSG00000288826 TRMT13 SASS6 DBT ENSG00000230287 CDC14A EXTL2 SLC30A7 S1PR1 ENSG00000225938 RNPC3 RNPC3-DT PRMT6 NTNG1 ENSG00000289612 SLC25A24 AL359258.2 ENSG00000280186 EEIG2 PRPF38B ENSG00000290126 STXBP3 GPSM2 CLCC1
TMEM167B TMEM167B-DT AL356488.2 SCARNA2 SARS1 PSRC1 PSMA5 SYPL2 ATXN7L2 CYB561D1 GNAI3 ENSG00000290117 AMPD2 GNAT2 GSTM3 CSF1 AHCYL1 SLC6A17 KCNC4 KCNC4-DT RBM15 RBM15-AS1 LAMTOR5 LAMTOR5-AS1 KCNA2
KCNA3 LRIF1 AL360270.3 CIMAP3 WDR77 ATP5PB RAP1A INKA2 INKA2-AS1 DDX20 LOC101928718 KCND3 LINC01750 CTTNBP2NL MOV10 PPM1J ENSG00000261595 LINC01356 ENSG00000224167 LRIG2 LRIG2-DT MAGI3 RSBN1 AL137856.1 DCLRE1B
AP4B1 HIPK1 HIPK1-AS1 SYT6 TRIM33 DENND2C NRAS CSDE1 TSPAN2 VANGL1 SLC22A15 ATP1A1 CD58 IGSF3 PTGFRN AL157904.1 TTF2 CD101-AS1 TRIM45 MAN1A2 TENT5C TENT5C-DT WDR3 GDAP2 SPAG17
LOC105378930 WARS2 WARS2-AS1 PHGDH NOTCH2 SEC22B RNVU1-4 SRGAP2C RUMY2 RNVU1-23 NBPF15 ENSG00000290121 RNVU1-28 LINC01145 NBPF20 POLR3C RNF115 NUDT17 PIAS3 ANKRD35 PEX11B GNRHR2 LIX1L-AS1 RBM8A ENSG00000280778
ENSG00000289565 LIX1L POLR3GL ANKRD34A NOTCH2NLA NBPF12 PRKAB2 ENSG00000180867 AC242426.2 ACP6 GPHRB NBPF11 RNVU1-22 RNVU1-1 ENSG00000274020 ENSG00000285062 NOTCH2NLB PDE4DIP ENSG00000286185 NOTCH2NLC BOLA1 SF3B4 VPS45 ENSG00000285184 APH1A
C1orf54 CIART ENSG00000289041 FALEC ADAMTSL4 MIR4257 ENSG00000203804 ENSG00000289457 MCL1 LOC107985203 ARNT SETDB1 PRUNE1 MINDY1 CDC42SE1 MLLT11 GABPB2 SEMA6C ENSG00000289288 LYSMD1 ENSG00000163156 VPS72 ZNF687 ZNF687-AS1 PI4KB
AL391069.3 POGZ CGN TUFT1 AL365436.2 SNX27 AL391335.1 CELF3 RORC THEM4 S100A11 FLG-AS1 S100A4 S100A2 CHTOP ENSG00000271853 AL162258.2 SNAPIN INTS3 SLC27A3 GATAD2B LOC101928059 CRTC2 SLC39A1 AL358472.4
RAB13 ENSG00000285641 TPM3 UBAP2L LTAP1 HAX1 ATP8B2 IL6R UBE2Q1 ADAR KCNN3 PYGO2 ENSG00000271380 SHC1 CKS1B ZBTB7B ENSG00000289103 ADAM15 EFNA4 EFNA4-EFNA3 EFNA1 SLC50A1 TRIM46 KRTCAP2 MTX1
ENTREP3 CLK2 HCN3 RUSC1 RUSC1-AS1 ASH1L MSTO1 AL353807.2 DAP3 YY1AP1 ENSG00000203761 GON4L SYT11 RIT1 RXFP4 ARHGEF2 ARHGEF2-AS2 SSR2 LOC105371729 LAMTOR2 UBQLN4 LMNA MEX3A SLC25A44 TMEM79
SMG5 TSACC CCT3 MIR9-1HG ENSG00000289593 IQGAP3 NAXE BCAN-AS2 NES CRABP2 METTL25B ISG20L2 MRPL24 HDGF NTRK1 LRRC71 ETV3 CD1D ENSG00000227295 SNHG28 LOC124904434 TAGLN2 IGSF9 PIGM IGSF8
PEX19 VANGL2 F11R TSTD1 ENSG00000270149 USF1 ENSG00000289121 PFDN2 NIT1 DEDD USP21 AL590714.1 PPOX ENSG00000290115 B4GALT3 TOMM40L SDHC ENSG00000289141 AL592295.4 AL592295.5 DUSP12 UAP1 ENSG00000259788 HSD17B7 NUF2
RGS5 LOC127814295 AL356441.1 ALDH9A1 ENSG00000215838 LOC112268276 AL596087.3 FAM78B POGK TADA1 POU2F1 ENSG00000272205 CD247 AL359962.3 CREG1 MPZL1 MPC2 DCAF6 GPR161 TIPRL ATP1B1 BLZF1 NME7 GORAB GORAB-AS1
VAMP4 METTL13 DNM3 SUCO KLHL20 DARS2 CENPL ZBTB37 GAS5 RC3H1 RC3H1-DT RABGAP1L RABGAP1L-DT CACYBP LOC105371622 MRPS14 Y_RNA KIAA0040 COP1 FAM20B SOAT1 TOR1AIP2 TOR1AIP1 AL353708.3 QSOX1
LHX4 ENSG00000230124 XPR1 IER5 ENSG00000289589 RGS16 LINC01686 DHX9 ENSG00000287808 LAMC1 NMNAT2 SMG7 SMG7-AS1 RGL1 ARPC5 C1orf21 C1orf21-DT EDEM3 NIBAN1 SWT1 TRMT1L IVNS1ABP ENSG00000273004 TPR ODR4
RGS2 RO60 UCHL5 CDC73 KCNT2 C1orf53 LHX9 ZNF281 LOC124900414 KIF14 DDX59 DDX59-AS1 CAMSAP2 INAVA TMEM9 NAV1 IPO9 IPO9-AS1 TIMM17A RNPEP ARL8A UBE2T SYT2 ENSG00000228288 AC098934.4
ACTG1P25 ENSG00000291234 KLHL12 ADIPOR1 CYB5R1 TMEM183A PPFIA4 ADORA1 ENSG00000234775 ENSG00000288925 ATP2B4 ZC3H11A ZBED6 ETNK2 PPP1R15B ENSG00000288934 MDM4 NFASC AC096675.1 DSTYK TMCC2 NUAK2 CDK18 ELK4 SLC45A3
NUCKS1 SLC41A1 ENSG00000286619 AVPR1B AVPR1B-DT RUMY1 SRGAP2 RASSF5 EIF2D DYRK3 DYRK3-AS1 PFKFB2 YOD1 CD55 CR2 CD46 CD34 G0S2 C1orf74 IRF6 ENSG00000289700 HHAT RNU5A-8P KCNH1 ENSG00000234233
RCOR3 SLC30A1 PPP2R5A LINC02608 NENF LOC105372906 AC092803.1 AC092803.4 ATF3 BATF3 NSL1 TATDN3 VASH2 SMYD2 PTPN14 KCTD3 RRP15 IARS2 RAB3GAP2 MARK1 C1orf115 MTARC2 MTARC1 ENSG00000286231 HLX
HLX-AS1 ENSG00000289142 DUSP10 TAF1A TAF1A-AS1 MIA3 TLR5 LOC124904522 SEPTIN7P13 ENSG00000291068 CNIH4 WDR26 CNIH3 CNIH3-AS2 LBR ENAH ENSG00000289602 EPHX1 PYCR2 ENSG00000255835 SDE2 ENSG00000289341 H3-3A ENSG00000272562 LINC01703
ACBD3 PARP1 PSEN2 ENSG00000288674 SNAP47 LOC105373289 WNT9A C1orf35 MRPL55 GUK1 IBA57 IBA57-DT OBSCN-AS1 TRIM11 AL139288.1 RNF187 RNA5SP18 RHOU CCSAP NUP133 ENSG00000223635 ABCB10 PGBD5 LOC124904544 COG2
C1orf198 ENSG00000223393 TTC13 ARV1 FAM89A DISC1 NTPCR MAP3K21 KCNK1 ENSG00000289305 SLC35F3 LOC124904553 COA6 COA6-AS1 ARID4B GGPS1 TBCE LOC124904559 B3GALNT2 GNG4 LYST ENSG00000229291 NID1 ERO1B EDARADD
LGALS8 LGALS8-AS1 HEATR1 CHRM3 RGS7 LOC124904601 FH OPN3 CHML AL133390.1 EXO1 ENSG00000288723 PLD5 AKT3 ZBTB18 ENSG00000289055 ADSS2 COX20 BX323046.2 DRC8 ENSG00000272195 AHCTF1 ZNF695 ZNF670-ZNF695 ZNF670
ZNF669 ENSG00000286747 ENSG00000290683 SH3BP5L MIR3124 ZNF672 ENSG00000233021 DIP2C LARP4B LARP4B-DT WDR37 IDI1 PFKP PITRM1 NET1 TASOR2 GDI2 AL596094.1 FBH1 ANKRD16 RBM17 PFKFB3 PFKFB3-AS1 PRKCQ PRKCQ-AS1
SFMBT2 ITIH5 KIN ATP5F1C TAF3 AL390294.1 GATA3-AS1 CELF2 DHTKD1 SEC61A2 OPTN CCDC3 ENSG00000289266 MCM10 PHYH PRPF18 FAM107B CDNF HSPA14 MSANTD7 SUV39H2 ENSG00000272853 DCLRE1C MEIG1 ACBD7
NMT2 MINDY3 PTER TRDMT1 VIM HACD1 CACNB2 NSUN6 ARL5B NEBL ENSG00000231920 LINC02643 MLLT10 SKIDA1 AL358780.1 DNAJC1 BMI1 MSRB2 ENSG00000286924 C10orf67 C10orf67-AS1 OTUD1 AL512603.2 KIAA1217 ARHGAP21
ENSG00000228667 ENKUR THNSL1 GPR158 MYO3A ABI1 ANKRD26 MASTL YME1L1 ACBD5 RAB18 ODAD2 MPP7 ENSG00000282996 RNU6-908P SVIL MAP3K8 ENSG00000289874 ZNF438 AL359546.1 ZEB1 ZEB1-AS1 LOC124906892 ENSG00000289412 ARHGAP12
KIF5B EPC1 ENSG00000233825 ITGB1 ITGB1-DT PARD3 ENSG00000226386 CUL2 CREM AL392046.1 CCNY ENSG00000271335 ENSG00000288893 ZNF248 ENSG00000236514 ZNF25 ZNF25-DT ZNF33A ZNF37A ENSG00000283930 LINC00839 ZNF33B LOC105378268 ENSG00000259869 RET
RASGEF1A HNRNPF ZNF239 ZNF485 CAP1P2 ZNF32 RASSF4 TMEM72-AS1 AL353801.3 ALOX5 MARCHF8 ZFAND4 PARGP1 TIMM23 NCOA4 ZNF488 ENSG00000254929 ENSG00000226964 MAPK8 ARHGAP22 CHAT SLC18A3 C10orf53 OGDHL WASHC2A
WASHC2EP SGMS1 ENSG00000226200 CSTF2T DKK1 PRKG1-AS1 CISD1 UBE2D1 TFAM PHYHIPL CDK1 RHOBTB1 LOC107984236 TMEM26 TMEM26-AS1 ENSG00000289834 RTKN2 EGR2 NRBF2 JMJD1C JMJD1C-AS1 AC022387.2 CTNNA3 AL133551.1 SIRT1
HERC4 HNRNPH3 PBLD DNA2 SLC25A16 CCAR1 STOX1 VPS26A HK1 TSPAN15 COL13A1 AIFM2 TYSND1 SAR1A PPA1 EIF4EBP2 PALD1 SGPL1 ENSG00000289738 PCBD1 UNC5B-AS1 PSAP CHST3 DDIT4 DDIT4-AS1
DNAJB12 MICU1 MCU P4HA1 NUDT13 ECD FAM149B1 DNAJC9 DNAJC9-AS1 ENSG00000288559 MRPS16 ENSG00000227540 ANXA7 PPP3CB PPP3CB-AS1 USP54 AC073389.1 BMS1P4-AGAP5 GLUD1P3 BMS1P4 ENSG00000290737 POFUT4 ENSG00000279689 CHCHD1 ENSG00000288823
NDST2 ENSG00000272916 CAMK2G VCL ADK AP3M1 KAT6B SAMD8 DLG5 ENSG00000233871 RPS24 ZMIZ1-AS1 PPIF ZCCHC24 NUTM2B-AS1 LOC642361 ENSG00000235924 TMEM254 ENSG00000230091 PRXL2A TSPAN14 GHITM CDHR1 AL844892.2 WAPL
WAPL-DT ENSG00000271880 ENSG00000272734 AL136982.7 SHLD2 GLUD1 NUTM2A-AS1 LINC00863 MINPP1 MIR4678 ENSG00000286445 AL138767.1 PAPSS2 PTEN STAMBPL1 FAS ACTA2 KIF20B AL157400.3 RPP30 PCGF5 FGFBP3-AS1 HHEX EXOC6 CEP55
NOC3L HELLS SORBS1 ALDH18A1 TCTN3 CCNJ ZNF518A AC021037.1 PIK3AP1 LCOR SLIT1 LOC112268065 ARHGAP19 ARHGAP19-SLIT1 FRAT2 ENSG00000225850 RRP12 PGAM1 ZDHHC16 EXOSC1 MMS19 UBTD1 PI4K2A AVPI1 MARVELD1
ZFYVE27 SFRP5 CRTAC1 R3HCC1L HPS1 HPS1-AS1 ENSG00000289758 GOT1 GOT1-DT COX15 CUTC ENSG00000285932 ERLIN1 CWF19L1 SCD ENSG00000231188 HIF1AN PAX2 SLF2 AL138762.1 MRPL43 TWNK KAZALD1 KAZALD1-DT FBXW4
AC010789.2 NPM3 OGA KCNIP2-AS1 KCNIP2 ARMH3 HPS6 LDB1 NOLC1 PITX3 GBF1 NFKB2 FBXL15 CUEDC2 C10orf95-AS1 ACTR1A TRIM8 ARL3 SFXN2 ENSG00000166272 CNNM2 LOC107984265 NT5C2 INA TAF5
PDCD11 ATP5MK STN1 SFR1 CFAP43 GSTO1 GSTO2 MIR4482 CFAP58 CFAP58-DT ADD3 ADD3-AS1 MXI1 SMNDC1 DUSP5 RBM20 PDCD4 ENSG00000203497 SHOC2 BBIP1 ADRA2A GPAM TCF7L2 CASP7 NHLRC2
DCLRE1A ADRB1 CCDC186 MIR2110 ABLIM1 ATRNL1 GFRA1 LOC107984273 HSPA12A ENO4 SHTN1 AC023283.1 PDZD8 EMX2 RAB11FIP2 CASC2 CACUL1 NANOS1 LINC03036 EIF3A ENSG00000289126 DENND10 SFXN4 PRDX3 RGS10
TIAL1 BAG3 INPP5F MCMBP WDR11 WDR11-DT ATE1 ENSG00000226864 NSMCE4A TACC2 FAM24B C10orf88B C10orf88 PSTK IKZF5 ACADSB HMX3 BUB3 CHST15 OAT EEF1AKMT2 ENSG00000258539 AL731577.2 ENSG00000289280 CTBP2
EDRF1 EDRF1-DT AL158835.2 FANK1 INSYN2A PTPRE MKI67 MGMT GLRX3 PPP2R2D DPYSL4 ENSG00000235010 STK32C LRRC27 PWWP2B AL451069.2 INPP5A ENSG00000232903 LINC01168 ADGRA1 KNDC1 UTF1 TUBGCP2 ZNF511 ZNF511-PRAP1
FUOM ECHS1 PAOX CYP2E1 BET1L RIC8A PTDSS2 RNH1 LOC124906938 HRAS RASSF7 LMNTD2 TALDO1 GATD1 GATD1-DT CEND1 PIDD1 CD151 AP006621.1 POLR2L TSPAN4 TOLLIP TOLLIP-DT DUSP8 IGF2
CD81 CD81-AS1 TSSC4 CDKN1C SLC67A1 PHLDA2 NAP1L4 CARS1 AC108448.3 OSBPL5 ZNF195 FAM86GP ART5 NUP98 PGAP2 RHOG STIM1 STIM1-AS1 AC090587.2 MIR4687 RRM1 TRIM21 ENSG00000291144 TRIM68 FHIP1B
CNGA4 CCKBR SMPD1 TRIM3 ARFIP2 TIMM10B ENSG00000283977 RRP8 ILK AC091564.2 TAF10 TPP1 AC091564.6 MRPL17 SYT9 PPFIBP2 SYT9-AS1 TRIM66 RPL27A DENND2B AKIP1 DENND5A TMEM41B ZNF143 ZNF143-AS1
WEE1 ENSG00000289518 SWAP70 SBF2 ADM EIF4G2 LOC101928053 ZBED5 ZBED5-AS1 GALNT18 USP47 MICAL2 TEAD1 RASSF10 ENSG00000254670 BMAL1 ENSG00000290083 BTBD10 AC021269.3 FAR1 ENSG00000254791 RRAS2 PSMA1 ENSG00000256206 CYP2R1
PLEKHA7 RPS13 PIK3C2A NCR3LG1 AC124798.2 KCNJ11 ABCC8 ENSG00000287898 KCNC1 SAAL1 ENSG00000255254 HPS5 GTF2H1 LDHA LDHC UEVLD SPTY2D1 TMEM86A E2F8 NAV2 ENSG00000270607 HTATIP2 PRMT3 NELL1 ENSG00000171714
FANCF SVIP AC006299.1 LIN7C BDNF-AS KIF18A METTL15 ARL14EP ARL14EP-DT DNAJC24 DCDC1 PAX6 EIF3M DEPDC7 CSTF3 CSTF3-DT HIPK3 C11orf91 CD59 FBXO3 LINC02722 ABTB2 CAT PDHX APIP
CD44 CD44-DT SLC1A2 SLC1A2-AS2 PAMR1 LDLRAD3 PRR5L RAG1 TRAF6 ENSG00000280331 API5 HSD17B12 C11orf96 ACCS EXT2 CD82 ENSG00000254427 SLC35C1 CRY2 PEX16 LARGE2 PHF21A AC116021.1 ENSG00000289990 MDK
CHRM4 AMBRA1 ZNF408 ARHGAP1 CKAP5 LRP4-AS1 ARFGAP2 PACSIN3 DDB2 NR1H3 ACP2 MADD SLC39A13 SLC39A13-AS1 PSMC3 CELF1 PTPMT1 KBTBD4 NDUFS3 MTCH2 FNBP4 NUP160 CNOT12 SLC43A1 TIMM10
UBE2L6 SERPING1 CLP1 MED19 TMX2 TMX2-CTNND1 SELENOH ENSG00000254732 GLYATL1-AS1 FAM111B ENSG00000289635 FAM111A FAM111A-DT LOC100422399 LINC02739 ENSG00000255139 PATL1 CCDC86 AP000777.2 VPS37C TKFC DDB1 TMEM138 CYB561A3 CPSF7
SDHAF2 ENSG00000256591 LRRC10B MIR4488 SYT7 LOC101927495 FADS2 FADS1 FADS3 INCENP AP002793.1 AHNAK AP001363.2 TUT1 ENSG00000255508 MTA2 ROM1 EML3 B3GAT3 GANAB SNORA57 CSKMT ENSG00000255432 C11orf98 LBHD1
UQCC3 BSCL2 TTC9C HNRNPUL2 ZBTB3 POLR2G TAF6L AP001160.2 TMEM179B AP001160.3 TMEM223 MIR6514 NXF1 STX5 STX5-DT TEX54 SLC3A2 PLAAT3 RTN3 SPINDOC MARK2 RCOR2 NAA40 COX8A ENSG00000256100
MACROD1 STIP1 ENSG00000289486 TRPT1 NUDT22 DNAJC4 VEGFB AP001453.1 FKBP2 LOC114841035 PPP1R14B PPP1R14B-AS1 PLCB3 BAD GPR137 ESRRA PRDX5 TRMT112 CCDC88B LOC102723878 MIR7155 LINC02724 ENSG00000289058 NRXN2 RASGRP2
SF1 ENSG00000269038 MAP4K2 MEN1 EHD1 ATG2A PPP2R5B SNX15 SAC3D1 CDCA5 ZFPL1 TM7SF2 AP003068.1 ZNHIT2 AP003068.3 ENSG00000278952 MRPL49 FAU SYVN1 CAPN1 CAPN1-AS1 TIGD3 ENSG00000289231 SLC25A45 NEAT1
ENSG00000278050 ENSG00000278144 ENSG00000289883 MALAT1 TALAM1 LTBP3 ZNRD2 ENSG00000260233 FAM89B ENSG00000290026 PCNX3 SIPA1 RELA RELA-DT KAT5 RNASEH2C CFL1 EFEMP2 FIBP FOSL1 DRAP1 C11orf68 GAL3ST3 SF3B2 PACS1
AP006287.2 KLC2 LOC124902694 RAB1B ENSG00000254762 YIF1A AP001107.3 SLC29A2 NPAS4 PELI3 DPP3 ENSG00000255517 BBS1 RBM14 RBM14-RBM4 RBM4 RBM4B TOP6BL SPTBN2 RCE1 PC KDM2A SSH3 POLD4 AP003419.2
PPP1CA CORO1B TMEM134 PITPNM1 NDUFV1 NDUFV1-DT NUDT8 FAM86C2P UNC93B1 ALDH3B1 NDUFS8 GLTC1 TCIRG1 ENSG00000289908 KMT5B C11orf24 LOC105369363 PPP6R3 TESMIN IGHMBP2 MRPL21 TPCN2 CCND1 LTO1 FGF19
FADD PPFIA1 ENSG00000289074 CTTN ENSG00000246889 DHCR7 DHCR7-DT NADSYN1 FAM86C1P ENSG00000291186 RNF121 XNDC1N XNDC1N-ZNF705EP-ALG1L9P NUMA1 LRRC51 LRTOMT LAMTOR1 ANAPC15 ARAP1 STARD10 ATG16L2 ENSG00000285693 P2RY2 LOC124902709 FAM168A
PLEKHB1 RAB6A AP002770.1 MRPL48 PAAF1 COA4 UCP2 AP003717.4 C2CD3 PPME1 P4HA3 P4HA3-AS1 LIPT2 LIPT2-AS1 POLD3 RNF169 NEU3 ENSG00000255136 TPBGL GDPD5 SERPINH1 ENSG00000255326 DGAT2 DGAT2-DT UVRAG
ENSG00000255507 THAP12 GVQW3 EMSY EMSY-DT LRRC32 ACER3 PAK1 AP003680.1 AQP11 CLNS1A RSF1 AAMDC INTS4 ALG8 KCTD21-AS1 USP35 KCTD21 GAB2 NARS2 TENM4 PRCP DDIAS RAB30 RAB30-DT
PCF11 DLG2 TMEM126B CREBZF SYTL2 PICALM EED ENSG00000288809 HIKESHI TMEM135 RAB38 NAALAD2 SLC36A4 SMCO4 CEP295 PANX1 MRE11 ANKRD49 FUT4 CWC15 KDM4D SRSF8 ENDOD1 SESN3 ENSG00000245552
MTMR2 CCDC82 JRKL ARHGAP42 ARHGAP42-AS1 PGR ENSG00000282728 YAP1 YAP1-DT DCUN1D5 MSANTD4 AASDHPPT KBTBD3 ELMOD1 SLC35F2 RAB39A ACAT1 AP002433.1 NPAT ATM C11orf65 POGLUT3 EXPH5 DDX10 FDX1
LAYN SIK2 CFAP68 FDXACB1 ENSG00000258529 DIXDC1 DLAT TIMM8B SDHD ENSG00000255292 PTS NCAM1 TTC12 TTC12-DT ZW10 CADM1 BUD13 BUD13-DT ZPR1 SIK3 AP000936.1 PAFAH1B2 ENSG00000254678 SIDT2 PCSK7
RNF214 CEP164 AP000892.1 FXYD6 FXYD6-FXYD2 IL10RA MPZL3 MPZL2 ENSG00000280032 UBE4A KMT2A TMEM25 TTC36-AS1 ARCN1 PHLDB1 DDX6 AP004609.3 RN7SL688P CENATAC ENSG00000255121 RPS25 TRAPPC4 ENSG00000283704 SLC37A4 HYOU1
VPS11 LOC124902769 HMBS H2AX C2CD2L HINFP ABCG4 CBL MCAM RNF26 USP2 USP2-AS1 ENSG00000289553 OAF TLCD5 TBCEL SC5D UBASH3B JHY HSPA8 AP000926.2 GRAMD1B SCN3B ZNF202 ENSG00000290080
VWA5A SPA17 SIAE NRGN MSANTD2 MSANTD2-AS1 ROBO3 CCDC15 CCDC15-DT SLC37A2 TMEM218 ENSG00000289631 EI24 STT3A ENSG00000149557 CHEK1 ENSG00000288907 HYLS1 DDX25 PUS3 RPUSD4 SIRAL1 FOXRED1 SRPRA TIRAP
DCPS TIRAP-AS1 ST3GAL4 GSEC ETS1 MIR6090 KCNJ5-AS1 NFRKB APLP2 ZBTB44-DT ZBTB44 ADAMTS15 IGSF9B AP000911.1 VPS26B NCAPD3 ACAD8 THYN1 GLB1L3 ENSG00000289399 B3GAT1 B3GAT1-DT KDM5A CCDC77 ERC1
AC004803.1 DCP1B AC005342.1 ENSG00000151067 FKBP4 ENSG00000256030 ITFG2-AS1 FOXM1 RHNO1 TULP3 TEAD4 TSPAN9 CRACR2A ENSG00000283138 PARP11 CCND2 ENSG00000285901 FERRY3 RAD51AP1 DYRK4 KCNA6 KCNA1 AC005906.2 AC006063.4 CD9
PLEKHG6 TNFRSF1A SCNN1A VAMP1 NCAPD2 MRPL51 GAPDH ENSG00000255966 IFFO1 ING4 AC125494.1 ZNF384 ENSG00000289303 COPS7A AC125494.3 ENSG00000288814 MLF2 PTMS P3H3 LRRC23 ENSG00000111671 RPL13P5 ENO2 ATN1 PTPN6
U47924.1 EMG1 PHB2 ENSG00000290146 LPCAT3 CLSTN3 AC018653.3 PEX5 AC018653.1 LOC100419928 FOXJ2 NECAP1 ENSG00000279865 FAM66C FAM86FP AC092745.5 RIMKLB PHC1 AC006581.2 M6PR LINC00612 A2M-AS1 ENSG00000214826 LOC374443 LOC105369728
ENSG00000291107 GABARAPL1 STYK1 ETV6 BORCS5 LOH12CR2 DUSP16 CREBL2 GPR19 CDKN1B APOLD1 GPRC5A HEBP1 HTR7P1 AC023790.2 FAM234B EMP1 ATF7IP ENSG00000244573 ENSG00000290040 H4C16 PTPRO DERA MGST1 PLEKHA5
AEBP2 ENSG00000256879 PYROXD1 LDHB ENSG00000285854 KCNJ8 CMAS C2CD5 ENSG00000250166 ETNK1 ETNK1-DT DNAI7 ETFRF1 KRAS AC087239.1 ENSG00000289928 RASSF8 RASSF8-AS1 AC022509.3 ITPR2 INTS13 FGFR1OP2 MED21 PPFIBP1 FAR2
ERGIC2 CAPRIN2 LINC00941 AC010198.1 DDX11 DDX11-AS1 ENSG00000291250 SINHCAF DENND5B ETFBKMT AMN1 AMN1-AS1 RESF1 ENSG00000255760 DNM1L PKP2 ALG10 ALG10B CPNE8 ENSG00000257718 KIF21A SLC2A13 LRRK2 LINC01779 CNTN1
GXYLT1 YAF2 PPHLN1 ZCRB1 PRICKLE1 PUS7L IRAK4 TWF1 DBX2 ENSG00000257319 SCAF11 ENSG00000289046 SLC38A1 SLC38A2 SLC38A4-AS1 RPAP3 ENSG00000257433 RAPGEF3 SLC48A1 HDAC7 VDR SENP1 PFKM ZNF641 AC090115.1
KANSL2 ADCY6 ADCY6-DT CACNB3 RND1 FKBP11 DDN PRKAG1 KMT2D RHEBL1 LMBR1L TUBA1B ENSG00000258017 TROAP C1QL4 SPATS2 KCNH3 AC020612.4 MCRS1 PRPF40B FMNL3 TMBIM6 NCKAP5L BCDIN3D-AS1 BCDIN3D
AQP6 RACGAP1 COX14 AC074032.1 CERS5 LIMA1 LARP4 DIP2B ATF1 SLC11A2 CSRNP2 TFCP2 DAZAP2 SMAGP SLC4A8 SLC4A8-AS1 ACVR1B TAMALIN NR4A1 KRT18 KRT8 EIF4B TNS2-AS1 SPRYD3 IGFBP6
CSAD ZNF740 RARG SLC61A1 ESPL1 MYG1 MYG1-AS1 AAAS SP1 PRR13 ENSG00000257379 MAP3K12 TARBP2 AC023509.3 ATF7 ATF7-NPFF ATP5MC2 CALCOCO1 HOXC13 ENSG00000275589 HOXC11 HOTAIR HOXC10 ENSG00000251151 ENSG00000273049
ENSG00000273046 HOXC4 CBX5 HNRNPA1 ENSG00000289154 COPZ1 ENSG00000289854 ZNF385A AC079313.2 ITGA5 PDE1B TMT1B ITGA7 BLOC1S1 ENSG00000258311 CD63 CD63-AS1 ORMDL2 SARNP DNAJC14 TMEM198B PYM1 DGKA CDK2 PMEL
AC025162.1 RAB5B RPS26 AC034102.3 ERBB3 PA2G4 RPL41 ESYT1 AC034102.6 MYL6B MYL6 MYL6B-AS1 SMARCC2 AC073896.4 RNF41 CS ENSG00000257303 ENSG00000144785 CNPY2 PAN2 STAT2 TIMELESS SPRYD4 GLS2 ENSG00000285528
BAZ2A ATP5F1B PTGES3 HSD17B6 PRIM1 NEMP1 STAT6 LRP1 NXPH4 SHMT2 AC137834.2 R3HDM2 R3HDM2-DT DDIT3 LOC128125814 KIF5A DTX3 ARHGEF25 B4GALNT1 OS9 AGAP2-AS1 AGAP2 TSPAN31 CDK4 MARCHF9
CYP27B1 METTL1 EEF1AKMT3 ENSG00000257921 CTDSP2 ATP23 SLC16A7 USP15 MIR6125 MON2 PPM1H DPY19L2 RXYLT1 SRGAP1 KICS2 ENSG00000243024 XPOT TBK1 AC135279.4 RASSF3 RASSF3-AS1 TBC1D30 GNS ENSG00000288591 LEMD3
LOC124902953 HELB CAND1 DYRK2 SAXO6 RAP1B ENSG00000289173 SLC35E3 MDM2 CPM YEATS4 FRS2 CCT2 MIR3913-1 MIR3913-2 CNOT2 PRANCR KCNMB4 ZFC3H1 THAP2 FAABTP RAB21 TBC1D15 ATXN7L3B AC025257.1
CAPS2 GLIPR1L2 PHLDA1 ENSG00000257839 NAP1L1 BBS10 OSBPL8 ENSG00000257526 CSRP2 AC124784.1 E2F7 SYT1 PAWR ENSG00000258048 PPP1R12A PPP1R12A-AS1 LIN7A PPFIA2 METTL25 CCDC59 TMTC2 AC091214.1 NTS RLIG1 TMTC3
CEP290 KITLG LOC105369885 ENSG00000139323 POC1B-GALNT4 ATP2B1 ATP2B1-AS1 BTG1 ENSG00000245904 NUDT4 ENSG00000257252 SOCS2 SOCS2-AS1 CRADD PLXNC1 CEP83 CEP83-DT NDUFA12 VEZT FGD6 METAP2 USP44 AMDHD1 CCDC38 ELK3
CDK17 NEDD1 LINC02453 TMPO TMPO-AS1 APAF1 IKBIP ANKS1B AC078916.1 BLTP3B BLTP3B-DT ACTR6 ENSG00000257489 GOLGA2P5 SCYL2 DEPDC4 ANO4 ARL1 CHPT1 AC010205.1 GNPTAB WASHC3 C12orf42 NT5DC3 ENSG00000257327
HSP90B1 TTC41P MIR3652 UQCC6 TDG ENSG00000288744 HCFC2 GLT8D2 TXNRD1 CHST11 NOPCHAP1 C12orf75 NUAK1 RIC8B ENSG00000257545 TMEM263 TMEM263-DT MTERF2 CRY1 AC078929.1 ABTB3 PWP1 PRDM4 ENSG00000258072 FICD
LINC01498 ISCU CORO1C SVOP ENSG00000279630 USP30 UNG AC007637.1 FOXN4 MVK MMAB FAM222A GLTP AC007834.1 C12orf76 ATP2A2 ENSG00000289311 GPN3 FAM216A PPTC7 TCTN1 HVCN1 PHETA1 LINC02356 SH2B3
ATXN2 ATXN2-AS ALDH2 ERP29 TMEM116 TRAFD1 HECTD4 PTPN11 OAS3 RASAL1 DDX54 RITA1 DRC10 TPCN1 SLC8B1 PLBD2 RBM19 LINC00173 SPRING1 RNFT2 ENSG00000290033 FBXW8 TESC ENSG00000258285 FBXO21
VSIG10 PEBP1 TAOK3 SUDS3 LOC124903031 PRKAB1 PRKAB1-AS1 CIT BICDL1 RAB35 RAB35-AS1 GCN1 AC004263.1 PXN COX6A1 ENSG00000111780 DYNLL1 NRAV CABP1 MLEC UNC119B AC069234.4 ACADS SPPL3 ENSG00000286493
C12orf43 P2RX4 CAMKK2 RNF34 KDM2B ORAI1 ENSG00000286586 TMEM120B RHOF AC084018.2 PSMD9 ENSG00000256950 AC069503.4 LINC02985 MLXIP DIABLO ZCCHC8 AC127002.2 RSRC2 KNTC1 DENR CCDC62 ABCB9 OGFOD2 ENSG00000256028
SBNO1 SBNO1-AS1 MIR8072 KMT5A RILPL2 SNRNP35 TMED2 ENSG00000247373 TCTN2 ATP6V0A2 CCDC92 ZNF664 AC068790.6 ENSG00000274874 NCOR2 SCARB1 UBC MIR5188 DHX37 AACS SLC15A4 STX2 SFSWAP ULK1 ENSG00000279283
